# Abnormal Pillar Cell Morphology MP:0003825

Organism: Mus musculus
Source: Enrichr library MGI Mammalian Phenotype Level 4 2024
Set type: genes associated with a phenotype
Resource: http://www.informatics.jax.org/

Genes (11):
- Pax8 (paired box 8)
- Srrm4 (serine/arginine repetitive matrix 4)
- Pou1f1 (POU domain, class 1, transcription factor 1)
- Gas2 (growth arrest specific 2)
- Pcdh15 (protocadherin 15)
- Fgfr3 (fibroblast growth factor receptor 3)
- Cdkn1b (cyclin dependent kinase inhibitor 1B)
- Cys1 (cystin 1)
- Spry2 (sprouty RTK signaling antagonist 2)
- Fgf20 (fibroblast growth factor 20)
- Thrb (thyroid hormone receptor beta)
